Set: Linear hamartoma syndrome
Species: Homo sapiens
Database: Enrichr library Rare Diseases AutoRIF ARCHS4 Predictions
Set type: genes associated with a disease
Resource: https://amp.pharm.mssm.edu/geneshot/

Genes (200):
TRAF7, NUMA1, MTA1, BCL9L, DHX37, DCAF15, TAOK2, POLR2A, SCRIB, GNB2, ANAPC2, RAB35, U2AF2, GIPC1, UPF1, MPRIP, SETD1A, LMNB1, NOP9, CENPB, POLE, MINK1, NEURL4, PIK3R2, PTBP1,
RCC2, ARFGAP1, KLF16, SENP3, PRPF8, AKT1S1, INTS1, TMEM250, FBXL19, CDC42BPB, ZBTB12, DAZAP1, TRIM28, MTA2, ATAD3A, RPTOR, CPSF1, SMG5, IQGAP3, GCN1, CCAR2, REXO1, SSRP1, SPINDOC, SEC61A1,
SELENON, RUSF1, GTF3C1, CNOT3, PPP6R1, SMARCD2, FLII, TAF15, NCLN, PRR12, CERS2, LONP1, CARM1, H2AX, SRRM2, IRAK1, VARS1, CPSF7, UBTF, TCF3, FOXM1, MAZ, GALNT2, FKBP4, SMARCD1,
STRN4, PIEZO1, SCAF1, GIT1, EPHB4, FLNA, ADAM15, PCNX3, POM121, PKD1P1, CLPTM1, ABL1, PRPF19, ACIN1, BTBD2, TKT, NFE2L1, HNRNPUL1, SLC7A1, CHERP, PRRC2B, EEF2, RAVER1, KHSRP, PRRC2A,
SNRNP200, HUWE1, LRRC59, CNOT12, HIRA, SACK1H, NCOR2, EEF1D, CDC25B, RANGAP1, SUPT6H, ZC3H7B, SLC39A7, HYOU1, LZTS2, SEPTIN9, PTPN23, APH1A, TNPO2, RAI1, EIF3C, PBX2, SBF1, BSG, NUP210,
LARP1, SH3GLB2, HDGF, HCFC1, ATN1, HNRNPL, EIF4G1, GANAB, ANKRD52, GATAD2A, ACTN4, ILF3, LAMA5, TMEM259, PHRF1, CAD, CLUH, BAG6, SEC16A, SF3A2, NACC1, SLC1A5, MLLT1, ZNF598, ATXN2L,
TBC1D9B, SLC4A2, BLTP2, PKM, RPS6KA4, TRRAP, SREBF2, DDX54, ERF, INF2, CEP170B, KDM5C, RAD23B, MYBL2, SRCAP, KLC2, SLC2A4RG, AARS1, ATXN7L3, SART1, MOGS, KIFC1, RAB1B, NCAPD2, PPP1R9B,
PTPA, CIC, CHD4, UBA1, NDOR1, PES1, DNM2, NELFB, MGAT4B, MYBBP1A, CAPN15, NOMO1, AXIN1, SRRT, E2F1, PLCG1, INPPL1, LMNB2, EIF3B, AP3D1, INCENP, USP5, SYMPK, DAG1, PRKCSH
